# MAPKAPK2 (MAPK activated protein kinase 2)

Organism: Homo sapiens
Source: KEA3, STRING.bind library
Content: physical partners from STRING

Interacting proteins (16):
DCLK2, MAPK15, MAPK3, PDE4A, PLK1, MAPK14, MAPKAPK3, MAPK13, TCF3, MAPK7, MAPK12, MAP2K6, MAPK1, MAPK6, MAPK4, MAPK11
